OVOL1 (ovo like transcriptional repressor 1)
Homo sapiens, ChEA3 tissue library, lung

Content: genes co-expressed with the factor in samples of this tissue

Co-expressed genes (300):
CLDN4, ELF3, RIPK4, CYP2J2, CLDN7, GRAMD2B, RNF39, ITPKC, ARC, KLF5, PRSS22, CDS1, GJB4, TMC4, BICDL2, TACSTD2, TNK1, ATP12A, TJP3, ARHGEF5, ATF3, ZNF750, ZC3H12A, KCNK1, BAIAP2,
CAMSAP3, NHSL3, RP1-4G17.5, IRF6, GRHL2, SCNN1G, TSPAN1, PICK1, CNNM4, EPS8L1, MAL2, TMEM61, CLDN3, DNAJB13, EZR, BSPRY, TUBA4B, NSUN7, ST14, GALNT3, SLC44A4, ANKRD66, ZMYND10, CLDN9, CIMIP6,
ERRFI1, C11orf97, CCDC33, RP13-608F4.5, PPP1R42, LRG1, TEKT4, KRT19, TNFRSF21, FAM53C, CTAGE8, TUFT1, BRD2, EDN2, CACFD1, EVPLL, KDF1, CYP2F1, ARHGEF16, CDC50B, CSPG4P10, PLEKHG6, NCOA7, C3orf52, ILDR1,
GOLGA2P10, SRMS, RRAD, LSR, MARCHF10, KRTAP3-1, ATP2C2, CDK3, RBBP8NL, RP4-665N4.4, IL20RA, NTN1, EPN3, ICAM4, NRARP, PRSS8, TRIM17, PLAAT2, TMEM139, AK8, ARHGEF34P, TRIB1, AMN, SOWAHB, SPAG6,
ABHD11, GARIN4, IL36RN, SLC22A4, RAB25, PPP1R16A, C7orf57, CCDC181, ERICH2, FNDC11, ELMO3, TENT5B, SULT1A2, NECTIN4, TRIM29, CRACR2B, PAK6, MST1R, KCTD11, TMEM231, HOOK1, TRPV4, OR2A7, CCNO, MUC20,
USP43, RP1-13D10.2, SRD5A2, JDP2, ETNK2, MRPL42P2, DCST2, OSCP1, SERPINA2, IQUB, HCAR2, TMEM265, SPATS1, PRSS44P, RASD1, P4HTM, RP11-467J12.4, STX19, AP1M2, RP11-419C5.2, TMPRSS13, FGF11, LRRC4, CYB561, EPHA2,
FUT3, TUBBP5, EPHX3, CFAP410, ALDH1A3, CR392000.1, SPINT1, JUN, PPP1R14C, WEE1, PPL, ESRP1, OPLAH, STARD10, RP11-779O18.2, ALDH3B2, GJB3, CBLC, EPPIN-WFDC6, PERM1, GLB1L2, SDC4, NPIPB15, GJB5, WDR38,
SCGB1A1, AC010547.9, MYH14, LRRC18, KRTAP5-2, THOC6, FAAH, CIBAR2, THNSL2, CHKA, C1QTNF3-AMACR, ARHGEF35, CNKSR1, RNF223, FABP6, MST1P2, ZNF205, SMPD2, GALNT12, JUP, CNGA4, LY6D, VGLL1, PLEKHS1, CYP4X1,
CFAP99, ROPN1L, BAG3, CIMAP3, IMPA1P1, KRTCAP3, RP11-697N18.3, AC005041.11, CFAP77, RIBC1, SERTAD1, TMEM45B, FAM151A, GPR162, ZNF165, OVOL2, TMEM54, CDC42BPG, STOX1, PLEKHA7, ATG9B, HEXIM1, P2RY2, LAD1, WNK2,
STOML3, SH3BP1, SAXO2, ANKRD65, GAREM1, PDPK2P, RP11-141C7.2, LDLR, RPS9P1, BMS1P3, MUC15, SCNN1A, PFN1P3, DRC1, PLEKHB1, RP11-309L24.4, TTC9, MAB21L4, RP11-303G3.6, SOX15, AC254995.1, RP1-172H20.4, RP11-40F6.1, MUC22, SH3GLB2,
ENDOU, DRICH1, OR7E14P, TGFA, B3GNT3, RP11-723O4.3, AC090774.2, CYP2G1P, CCDC146, EPPK1, HOXD1, FOXQ1, KRT17P1, ODAD4, SGMS2, PKP2, CFAP90, DCDC2B, CAPSL, RHPN1, ZP3RP, APOBEC3B, ALDH3B1, DNAI2, KLK11,
GRHL3, DNAJA4, KLK8, C22orf23, C6orf118, PFN1P8, MSH5-SAPCD1, DNAI1, RP11-551L14.8, RP11-794P6.2, ST6GALNAC2, CHST9, ZNF474, DPPA3P2, FOXA1, HLA-J, IER5, LYPD3, RP11-106M3.2, PCP4L1, PLEKHG7, CFAP47, CCDC78, SAPCD1, LRRC46
